Relations of Homo sapiens LRRFIP1 in curated interaction databases, through Pathway Commons

LRRFIP1 interacts with AAR2 (BioGRID) [PMID 28515276]; ABRA (BioGRID) [PMID 33961781]; ACTB (IntAct/BioGRID) [PMID 26496610, 35271311]; ACTC1 (BioGRID) [PMID 30890647]; ACTG1 (BioGRID) [PMID 35271311]; ACTR10 (BioGRID) [PMID 35831314]; ACTR1A (BioGRID) [PMID 35831314]; ARID2 (BioGRID) [PMID 35831314]; BMI1 (IntAct) [PMID 34316702]; BRCA1 (BioGRID) [PMID 26831064]; BRF1 (BioGRID) [PMID 30413534]; BZW1 (BioGRID) [PMID 35831314]; CAPZB (BioGRID) [PMID 35271311]; CCNB1 (IntAct/BioGRID) [PMID 28514442, 33961781]; CDH1 (BioGRID) [PMID 25468996]; CENPQ (BioGRID) [PMID 33961781]; CEP170 (IntAct) [PMID 35709258]; CEP44 (IntAct/BioGRID) [PMID 25416956]; CFTR (IntAct) [PMID 36012204]; CHD4 (BioGRID) [PMID 35831314]; CTBP1 (IntAct) [PMID 31041561]; CTCF (BioGRID) [PMID 35831314]; DAPK1 (IntAct/BioGRID) [PMID 32707033]; DBN1 (IntAct/BioGRID) [PMID 26496610]; DCAF15 (BioGRID) [PMID 31452512].
LRRFIP1 interacts with DDX1 (BioGRID) [PMID 22863883]; DEK (BioGRID) [PMID 35831314]; DHX9 (BioGRID) [PMID 22863883]; DNAJA1 (BioGRID) [PMID 35831314]; DPY30 (BioGRID) [PMID 22939629]; DYNC1H1 (BioGRID) [PMID 22939629]; EEF2K (BioGRID) [PMID 35831314]; EFTUD2 (BioGRID) [PMID 28515276]; EML4 (BioGRID) [PMID 35831314]; EPRS1 (BioGRID) [PMID 22863883]; ESR1 (IntAct) [PMID 25604459]; ESR2 (BioGRID) [PMID 29509190]; FBXO7 (BioGRID) [PMID 27503909]; FKBP3 (BioGRID) [PMID 22939629]; FLII (IntAct/BioGRID/HPRD) [PMID 9525888, 9671805, 10366446, 19265123, 22863883, 26496610 and 3 more]; FOXO1 (BioGRID) [PMID 36964488]; GAS2L1 (IntAct/BioGRID) [PMID 28514442, 33961781]; GNS (BioGRID) [PMID 35831314]; GPS1 (BioGRID) [PMID 35831314]; H3-3A (BioGRID) [PMID 35831314]; H3-3B (BioGRID) [PMID 35831314]; HADHB (BioGRID) [PMID 35831314]; HDAC1 (BioGRID) [PMID 35831314]; HDAC2 (BioGRID) [PMID 35831314]; HDLBP (BioGRID) [PMID 36244648].
LRRFIP1 interacts with HECTD1 (BioGRID) [PMID 29511261]; HSPA8 (BioGRID) [PMID 32687490, 35831314]; HTT (IntAct) [PMID 32814053]; IFI16 (BioGRID) [PMID 25693804]; IFT74 (IntAct/BioGRID) [PMID 28514442, 33961781]; IQGAP1 (IntAct/BioGRID) [PMID 26496610]; KATNAL2 (BioGRID) [PMID 35831314]; LGR4 (BioGRID) [PMID 24639526]; LUC7L2 (BioGRID) [PMID 35831314]; LUC7L3 (BioGRID) [PMID 35831314]; MACROH2A1 (BioGRID) [PMID 35831314]; MAPT (IntAct) [PMID 26269332, 35063084]; MCTS1 (IntAct/BioGRID) [PMID 28514442, 33961781]; MED4 (IntAct/BioGRID) [PMID 25416956]; MOB3C (BioGRID) [PMID 37536630]; MRE11 (BioGRID) [PMID 22863883]; MSH6 (BioGRID) [PMID 35831314]; MST1R (IntAct/BioGRID) [PMID 35384245]; MTA2 (BioGRID) [PMID 35831314]; MYD88 (BioGRID) [PMID 19265123]; MYH9 (BioGRID) [PMID 35831314]; MYL12A (BioGRID) [PMID 35271311]; MYO1E (BioGRID) [PMID 35831314]; NASP (BioGRID) [PMID 35831314]; NCAPG (BioGRID) [PMID 35831314].
LRRFIP1 interacts with NCAPH (BioGRID) [PMID 35831314]; NTRK1 (BioGRID) [PMID 25921289]; NUDCD2 (BioGRID) [PMID 32665550]; NUMA1 (IntAct/BioGRID) [PMID 30021884]; NUPR1 (BioGRID) [PMID 32780723]; OLIG2 (IntAct) [PMID 35914814]; PFKL (BioGRID) [PMID 33961781]; PHAX (BioGRID) [PMID 35831314]; PIH1D1 (BioGRID) [PMID 28515276]; PINK1 (BioGRID) [PMID 31300519]; PPP1R12A (BioGRID) [PMID 35831314]; PPP6R3 (BioGRID) [PMID 35831314]; PRKDC (BioGRID) [PMID 22863883]; PRMT1 (BioGRID) [PMID 35831314]; PRMT5 (BioGRID) [PMID 35831314]; PRNP (BioGRID) [PMID 36543142]; PRPF8 (BioGRID) [PMID 28515276]; PSMD6 (BioGRID) [PMID 35831314]; RAB11A (BioGRID) [PMID 37232246]; RAB25 (BioGRID) [PMID 37232246]; RAF1 (BioGRID) [PMID 36244648]; RBBP4 (BioGRID) [PMID 35831314]; RBBP7 (BioGRID) [PMID 35831314]; RCOR1 (BioGRID) [PMID 35831314]; RFC2 (BioGRID) [PMID 22863883].
LRRFIP1 interacts with RNF2 (BioGRID) [PMID 24457600]; RO60 (BioGRID) [PMID 35831314]; RPLP0 (BioGRID) [PMID 22863883]; RPS3A (BioGRID) [PMID 35831314]; RTCB (BioGRID) [PMID 22863883]; RTRAF (BioGRID) [PMID 22863883]; RUVBL1 (BioGRID) [PMID 35831314]; RUVBL2 (BioGRID) [PMID 33961781, 35831314]; RYBP (IntAct) [PMID 34316702]; SERPINB5 (BioGRID) [PMID 16049007]; SH2D2A (IntAct/BioGRID) [PMID 25814554]; SIRT1 (BioGRID) [PMID 35831314]; SMARCA5 (BioGRID) [PMID 35831314]; SMARCC1 (BioGRID) [PMID 35831314]; SMC2 (BioGRID) [PMID 35831314]; SMC4 (BioGRID) [PMID 35831314]; SPAG9 (BioGRID) [PMID 35831314]; STAU1 (BioGRID) [PMID 36232890]; STK38L (IntAct) [PMID 30108113]; TAF6 (BioGRID) [PMID 35831314]; TCEAL2 (IntAct/BioGRID) [PMID 28514442, 33961781]; TFR2 (IntAct/BioGRID) [PMID 28514442, 33961781]; TGOLN2 (BioGRID) [PMID 35696571]; THRAP3 (BioGRID) [PMID 35831314]; TIPARP (BioGRID) [PMID 35439318].
LRRFIP1 interacts with TMOD1 (IntAct/BioGRID) [PMID 26186194, 28514442, 33961781, 34079125]; TMOD3 (IntAct/BioGRID) [PMID 28514442, 33961781]; TMOD4 (IntAct/BioGRID) [PMID 28514442, 33961781]; TNPO2 (BioGRID) [PMID 35831314]; TRIM14 (BioGRID) [PMID 29053956]; TRIM37 (BioGRID) [PMID 33194618]; TSG101 (IntAct/BioGRID) [PMID 35044719]; TSR1 (BioGRID) [PMID 35831314]; TUBA1A (BioGRID) [PMID 35831314]; TUBA1B (BioGRID) [PMID 35831314]; TULP3 (BioGRID) [PMID 33187986]; U2AF2 (BioGRID) [PMID 26641092, 35831314]; UBE2M (BioGRID) [PMID 28581483]; USP14 (BioGRID) [PMID 30425250]; USP15 (BioGRID) [PMID 35831314]; USP47 (BioGRID) [PMID 35831314]; VARS1 (BioGRID) [PMID 35831314]; VAT1 (BioGRID) [PMID 35831314]; VCP (BioGRID) [PMID 35831314]; VMA21 (BioGRID) [PMID 26496610]; VMP1 (IntAct/BioGRID) [PMID 30833792]; WDHD1 (BioGRID) [PMID 35831314]; WDR55 (BioGRID) [PMID 35831314]; ZNF598 (BioGRID) [PMID 28685749]; ZRANB1 (BioGRID) [PMID 35944360].